Gene set: Thin Basement Membrane Disease
Species: Homo sapiens
Database: Harmonizome dataset DisGeNET Gene-Disease Associations
Link: https://www.disgenet.org/browser/0/1/0/C0403440
Set type: disease
Association: gene-disease associations curated from genetic association studies
Measurement: genetic association by data aggregation from genome-wide association and other genetic association studies

Genes (11):
- CFHR5 (complement factor H related 5)
- COL4A1 (collagen type IV alpha 1 chain)
- COL4A2 (collagen type IV alpha 2 chain)
- COL4A3 (collagen type IV alpha 3 chain)
- COL4A4 (collagen type IV alpha 4 chain)
- COL4A5 (collagen type IV alpha 5 chain)
- CP (ceruloplasmin)
- FN1 (fibronectin 1)
- NPHS2 (NPHS2 stomatin family member, podocin)
- REN (renin)
- TLR4 (toll like receptor 4)
